Regulator: Trim24 (tripartite motif-containing 24)
Organism: Mus musculus
Source: RegNetwork

Targets (13):
- Esr1 (estrogen receptor 1 (alpha))
- Cbx5 (chromobox 5)
- Rxra (retinoid X receptor alpha)
- Trp53 (transformation related protein 53)
- Rara (retinoic acid receptor, alpha)
- Cbx3 (chromobox 3)
- Trim33 (tripartite motif-containing 33)
- Trim28 (tripartite motif-containing 28)
- Pou5f1 (POU domain, class 5, transcription factor 1)
- Trim24 (tripartite motif-containing 24)
- Sertad1 (SERTA domain containing 1)
- Cbx1 (chromobox 1)
- Vdr (vitamin D (1,25-dihydroxyvitamin D3) receptor)
